Organism: Homo sapiens
Source: Harmonizome dataset Reactome Pathways 2014
Set type: pathway

Genes (8):
HHIP, CDON, DHH, IHH, BOC, GAS1, PTCH1, SHH

Set: Ligand-receptor interactions
Link: http://www.reactome.org/PathwayBrowser/#/R-HSA-5632681
